Curated Gene Ontology annotations of one organism
Evidence codes: ISS sequence or structural similarity

cytoskeleton (cellular component, GO:0005856)
- Q4ZIK9 (Beta-actin): located in, ISS

dense body (cellular component, GO:0097433)
- Q4ZIK9: located in, ISS

focal adhesion (cellular component, GO:0005925)
- Q4ZIK9: located in, ISS

plasma membrane (cellular component, GO:0005886)
- Q4ZIK9: located in, ISS

Organism: Cirrhinus molitorella
